# Dengue fever

Organism: Homo sapiens
Source: Enrichr library Rare Diseases AutoRIF ARCHS4 Predictions
Set type: genes associated with a disease
Resource: https://amp.pharm.mssm.edu/geneshot/

Genes (200):
ABCD1, ACSL1, ADA2, ADAM8, ADGRE2, ADORA2A, AMPD3, ANXA11, AOAH, AP5B1, APOBR, APOL3, AQP9, ARAP1, ARHGEF11, ARRB2, BCL3, C1QA, C1QC, C3AR1, C5AR1, CAPG, CASP5, CCR1, CCR5,
CCRL2, CD14, CD163, CD274, CD4, CD40, CD68, CEBPB, CHMP4B, CMKLR1, CMPK2, CREG1, CSF1R, CTSB, CTSD, CTSH, CTSS, CTSZ, CXCL16, CYBA, CYBB, CYTH1, CYTH4, DHX58, DRAM1,
DTX3L, EFHD2, EHBP1L1, EHD1, ELF4, ELL, EMILIN2, EPSTI1, FCER1G, FCGRT, FLVCR2, FMNL1, FTL, GAA, GAK, GBP1, GBP2, GMIP, GNAI2, GPR132, GPR84, GRAMD1A, GRINA, GRN, HCK,
HCLS1, HELZ2, HLA-A, HLA-B, HLA-E, ICAM1, IFI30, IFI35, IFIH1, IFIT2, IFIT3, IFNGR2, IL10RA, IL1RN, IRAK2, IRF1, IRF5, IRF7, IRF9, ITGAX, LACTB, LAMP1, LAP3, LAPTM5, LGALS9,
LILRA6, LILRB1, LILRB2, LILRB3, LILRB4, LITAF, LYN, MAN2B1, MAPKAPK2, MGAT1, MMP19, MMP9, MOB3C, MPEG1, MSC, MVP, MX1, MX2, MYO1G, MYO9B, NADK, NCF1, NCF2, NFKB1, NFKB2,
NFKBIE, NINJ1, NOD2, NPL, NUCB1, OAS1, OAS2, OASL, OGFR, OSCAR, PARP10, PARP12, PARP14, PFKFB3, PIK3AP1, PIK3R5, PILRA, PIM3, PLAUR, PLEKHM2, PLEKHO1, PLEKHO2, PML, PPP1R18, PRKCD,
PSAP, RAB7B, RAPGEF1, RELB, RHOG, RNF19B, RPS6KA1, RSAD2, SBNO2, SECTM1, SH3BP1, SIGLEC1, SIGLEC9, SIRPA, SLAMF7, SLC15A3, SLC2A6, SLC43A2, SOD2, SPHK1, SPI1, SQOR, SRC, STAB1, STAT6,
STK40, STX11, STXBP2, TAP1, TCIRG1, TGFB1, THEMIS2, TICAM1, TLR2, TLR8, TMBIM1, TMEM127, TNFAIP2, TNFRSF14, TNFRSF1B, TNIP1, TOM1, TRAF1, TRIM25, TYMP, TYROBP, UNC93B1, VASP, ZC3H12A, ZNFX1
